microRNA set: HEV
Species: Homo sapiens
Database: miEAA, MNDR precursor

microRNAs (2):
- hsa-mir-221
- hsa-mir-222
